ZNF224 (zinc finger protein 224)
Homo sapiens, ChEA3 tissue library, all tissues

Content: genes co-expressed with the factor in samples of this tissue

Co-expressed genes (300):
TIGD1, AP002962.1, AKR1B15, CCDC169, SRD5A1, FBXO15, KCNV1, POTEC, FCRL5, INTU, HTN1, CFAP69, TMC2, NXNL2, RP11-749H20.3, SPATA6L, CLN5, CCDC122, HTN3, FRK, IGFL4, EPPIN, RP11-453N18.1, ASPA, ADAM32,
TMEM182, ERVW-1, ZNF670-ZNF695, ZNF37A, CCDC125, ASB3, TEX35, DYNAP, AC008072.1, TPH2, B4GALNT2, RPAP2, SZT2, TRAPPC3L, ZNF37BP, FGF13, MTRFR, EFCAB6, OLA1P3, ZC3H11D, SULT1B1, AL023806.1, SLFN12L, RP11-455G16.1, RP11-484L7.2,
XRCC2, NOPCHAP1, KCNE4, BMS1P17, ODF2L, ASB4, ZSCAN30, TMEM212, SCART1, FAM228B, TEX9, ZNF280D, FAM241A, MIPOL1, HTRA4, PRDM7, ATP10B, ZNF471, CYB5R4, WTIP, LDHAL6CP, ZFP30, HELB, ZDHHC15, GLIPR1L2,
XAF1, EFCAB3, APOL4, ZNF226, SUCLG2P4, TOGARAM2, EYS, POU5F2, ATP9B, PCDHA4, CYP46A1, LINC02898, ACOT11, CCDC30, LHFPL5, ZNF425, DDHD1, ALG11, FAM111B, ZNF667, REXO1L1P, KYNU, INO80C, RP11-646I6.3, TCAF2,
RP11-536C10.3, RP1-274L7.4, OR11A1, KIAA2012, RP11-153M7.3, ANKRD36BP2, MYLK3, SPTLC3, PGBD2, EFHC1, CYB5R5, ALPK1, SHISA9, TCTN1, ANKLE1, ZNF233, ANGEL2, CLLU1, FOXL2NB, AGO3, ZNF736, AC024560.3, PUS7L, KIAA1328, HLA-L,
RP11-47I22.4, STK33, CTD-2554C21.2, ZNF519, FSIP2, REV3L, PDE6A, BLOC1S6, ZNF780A, PATE4, OTUD7B, SFT2D2, MYORG, CPN2, ABCA9, ADAMTSL3, RP11-90O23.1, ATP5F1AP10, ARHGAP28, GSTO2, MBD5, IQCF3, GPR137C, SLC9D1, FAM47E,
CRYBB2P1, GOLGA2P11, CAPS2, MCF2L2, NOX5, ALG10B, ZNF621, TBC1D32, KLRD1, ROCK1P1, TTC34, SLC14A2, WHAMMP3, HTR4, CCDC144A, VNN3P, TMEM45A, OR7D2, RP11-308D16.2, ASTN2, ZNF781, DNM1P51, OVCH1, APOL6, DPY19L2P2,
SHC4, GALR1, RGSL1, HSD17B2, FOXD4L5, PPP5D1P, CTD-2623N2.3, RP11-420A21.1, RP11-133L14.2, RP5-1063M23.3, ZNF382, RP11-383G10.1, CYSLTR1, ASCL4, TTC7B, GS1-124K5.7, HPSE, ARL17A, CHRM5, ZNF451, MOSPD2, ZNF773, ZNF891, DMAC2L, RP11-203I2.2,
PHACTR3, MDM4, WDPCP, BCL11A, C2orf92, UVSSA, PKD1L2, DNAJC10, FGD6, ZNF480, TRIM4, SLC22A25, ZPBP2, ZNF37CP, C12orf76, CCDC90B, CSTPP1, RP11-10O17.1, SNAPC5P1, CATSPERB, CFLAR, RP11-700F16.2, RSPRY1, CARINH, WSB1,
LINC00680, CIPC, AGBL4, CNTNAP3B, EFCAB12, ZC3H12B, SHPRH, KLF8, REL, GALNTL5, ULBP1, LCLAT1, AMN1, SETMAR, SOX5, KCNJ5, ZNF445, GYG2P1, KCNJ14, RP11-568K15.1, BEND6, GABPB2, MAGI2, RANBP17, CTD-2311M21.2,
RPS2P41, ZNF829, N4BP2L2, ZNF286B, SOX11, HERC2P7, RP11-307A17.2, VPS13B, C4orf36, MMS22L, RGPD5, DPYSL2, UTS2B, TMEM106B, RP11-286N22.8, ZNF793, CCDC171, RP11-252A24.8, C4BPB, EPB41L4A, ORC4, ZNF557, NDUFA5, AP003068.18, SULT1C5P,
ZNF585A, CSPG4P12, RP11-124L9.2, FER, PXYLP1, C12orf60, AP4S1, CHMP1B2P, IL12RB1, PDE12, GOLGA2P5, SLC22A16, FBXO25, CDKL5, FAM120C, KCNMB1, PFN1P2, CPLANE1, AC009502.1, METTL6, RASEF, CRLF3, FAM185BP, NAPG, POC1B
